Organism: Homo sapiens
Source: Enrichr library DepMap WG CRISPR Screens Broad CellLines 2019
Set type: genes whose CRISPR knockout reduces the fitness of a cancer cell line
Resource: https://depmap.org/

Genes (366):
ACLY, ACTR5, ADSS2, AHCYL1, AKIRIN1, ALDH18A1, ALG12, AMD1, ANKRD22, ARF6, ARHGEF5, ASCL5, ASF1A, ASF1B, ASNS, ASPSCR1, ATIC, ATP1B3, ATP5F1A, ATP5PF, ATP5PO, ATP6V0D1, AZIN1, BCCIP, BPTF,
BRAF, BRD2, BRD8, BRIP1, BRPF1, BTAF1, C19orf25, C1orf74, C6orf15, CAD, CAND1, CARS2, CCDC137, CCDC43, CCDC6, CCP110, CCS, CD2BP2, CDC42SE1, CDCA3, CDK12, CDK4, CDS2, CENPP, CEP152,
CEP55, CEP68, CEP97, CHTF18, CHTOP, COA3, COA5, COA6, COIL, COP1, COQ5, COQ7, CORO6, COX10, COX11, COX19, COX20, COX4I1, COX6B1, CRAMP1, CS, CSH2, CTAGE9, CTDSPL2, CYB5R4,
CYP4F11, DARS2, DCPS, DDI2, DERL2, DIPK1A, DLD, DLST, DMRTA2, DNAJA1, DNMT1, DPH1, DPH2, DPH5, DPM3, DPPA5, DSCC1, DUSP11, DUSP4, EED, EIF2AK4, EIF3J, EIF5AL1, ELOA, EMC2,
EP300, EPS8L3, EXOC2, FAAP100, FAM120A2P, FAM219A, FANCF, FASN, FBXO42, FBXW11, FCGR1BP, FDX1, FH, FMO1, FOXRED1, FPGS, FSAF1, GADD45GIP1, GART, GATAD1, GATC, GCSH, GEMIN2, GFPT1, GLRX3,
GNPNAT1, GON4L, GPHRA, GPI, GPR61, GTF2H2, GTPBP10, H2BC10, H2BC15, H3C11, H3C8, HAX1, HCRTR1, HEXIM1, HJV, HNRNPA2B1, HOXC11, IBA57, IGFBP6, IMPDH1, INO80B, INTS12, IPO5, IPPK, IQCF1,
IREB2, KCNA10, KCTD10, KEAP1, KIF18B, KIF20A, KIF2C, KLHDC8A, KMT5A, KNTC1, KRT17, KRT7, KRTAP4-3, LARP1, LARP4, LCE1E, LCMT1, LEO1, LIAS, LIG3, LINC02875, LIPT1, MAFF, MALSU1, MAPK1,
MCRS1, MDH2, MECR, MED16, MED23, MED24, MED27, MED31, MICALL1, MMACHC, MOK, MRM2, MRM3, MRPL22, MRPL23, MRPL24, MRPL37, MRPL44, MRPL46, MRPL47, MRPL48, MRPL51, MRPL58, MRPS2, MRPS28,
MRPS30, MT2A, MTERF4, MTG1, MTHFD1, NAMPT, NARS2, NBN, NCOA4, NDUFA10, NDUFA5, NDUFAF1, NDUFAF7, NDUFB2, NDUFB3, NDUFB7, NDUFB9, NDUFS1, NDUFS8, NGFR, NGLY1, NMNAT1, NOA1, NPIPB5, NR0B2,
NSMCE4A, NSRP1, NSUN4, ODR4, OGA, OGDH, OR4N2, OR6C6, OVGP1, OXSM, PABIR1, PAICS, PARN, PCED1B, PDS5A, PDZK1IP1, PEF1, PFAS, PGM3, PGP, PIP5K1A, PITRM1, PLEKHM1, PLEKHN1, PODXL,
POLE3, POLE4, POLG, POLR1G, PPCDC, PPHLN1, PPIAL4A, PPIAL4D, PPP2R2A, PRAMEF5, PRKAR1A, PRPF39, PRUNE1, PSMD9, PTCD1, RAC3, RAD1, RANBP3, RBM15, RBM33, RBSN, RFFL, RFK, RIF1, RNF41,
RPIA, RPL13A, RPUSD3, RPUSD4, SAP130, SCO1, SCO2, SCPEP1, SEPHS1, SGCE, SIVA1, SLC16A1, SLC20A1, SLC25A1, SLC25A19, SLC25A22, SLC31A1, SLC38A2, SLC4A5, SLC4A7, SLF1, SLX9, SMAGP, SMG8, SMUG1,
SNRPA, SOX10, SOX9, SP2, SPDYE1, SPPL2C, SPRR2G, STAMBP, STN1, STRA13, SUDS3, SURF1, SYT15, TAF1A, TAF3, TBP, TBX2, TEFM, TFPT, TIMM17A, TIPRL, TMEM127, TMEM82, TMT1A, TOMM70,
TPK1, TRAPPC2L, TRIM46, TRIM49C, TRIP12, TRIT1, TRMT10C, TRMT6, TRNAU1AP, TRUB2, TSSK3, TTC14, TTF1, TUBD1, TUFM, TXNDC17, UBE2C, UBIAD1, UCHL5, UGP2, UMPS, UQCR10, USH1G, UXS1, VCPIP1,
VPS45, VPS72, WARS2, WDR83OS, WDTC1, XYLT2, YTHDF2, YWHAZ, ZC3H10, ZC3H11A, ZC3HC1, ZEB2, ZFAND5, ZNF133, ZNF511, ZNF680

Gene list: LN-464
